microRNA set: sphingosine N-acyltransferase activity (GO:0050291)
Species: Homo sapiens
Database: miEAA, GO Annotations indirect mature

microRNAs (215):
hsa-miR-1-3p, hsa-miR-101-3p, hsa-miR-1204, hsa-miR-122b-3p, hsa-miR-1237-5p, hsa-miR-124-3p, hsa-miR-1253, hsa-miR-1257, hsa-miR-1262, hsa-miR-1267, hsa-miR-1268a, hsa-miR-1268b, hsa-miR-1273h-5p, hsa-miR-1288-5p, hsa-miR-1289, hsa-miR-129-5p, hsa-miR-130b-5p, hsa-miR-133a-3p, hsa-miR-134-5p, hsa-miR-1343-3p, hsa-miR-143-3p, hsa-miR-149-5p, hsa-miR-153-5p, hsa-miR-1537-5p, hsa-miR-1827,
hsa-miR-185-3p, hsa-miR-1909-5p, hsa-miR-1910-3p, hsa-miR-1915-3p, hsa-miR-1915-5p, hsa-miR-192-3p, hsa-miR-192-5p, hsa-miR-196b-3p, hsa-miR-1976, hsa-miR-206, hsa-miR-20a-5p, hsa-miR-21-3p, hsa-miR-21-5p, hsa-miR-219a-2-3p, hsa-miR-219b-3p, hsa-miR-221-3p, hsa-miR-222-3p, hsa-miR-2277-3p, hsa-miR-2467-3p, hsa-miR-2682-5p, hsa-miR-299-5p, hsa-miR-29b-2-5p, hsa-miR-3064-5p, hsa-miR-30b-3p, hsa-miR-3118,
hsa-miR-3127-3p, hsa-miR-3173-3p, hsa-miR-3179, hsa-miR-3192-5p, hsa-miR-3198, hsa-miR-3202, hsa-miR-328-5p, hsa-miR-335-3p, hsa-miR-34b-3p, hsa-miR-34b-5p, hsa-miR-3612, hsa-miR-3614-5p, hsa-miR-362-5p, hsa-miR-367-5p, hsa-miR-3684, hsa-miR-3689a-3p, hsa-miR-3689b-3p, hsa-miR-3689c, hsa-miR-3689d, hsa-miR-3692-3p, hsa-miR-3918, hsa-miR-3919, hsa-miR-3929, hsa-miR-425-5p, hsa-miR-4257,
hsa-miR-4271, hsa-miR-4279, hsa-miR-4294, hsa-miR-4309, hsa-miR-4313, hsa-miR-4330, hsa-miR-4423-5p, hsa-miR-4450, hsa-miR-4471, hsa-miR-4478, hsa-miR-4484, hsa-miR-4488, hsa-miR-449c-5p, hsa-miR-4501, hsa-miR-4504, hsa-miR-4508, hsa-miR-4534, hsa-miR-4632-3p, hsa-miR-4640-5p, hsa-miR-4666a-5p, hsa-miR-4667-5p, hsa-miR-4695-5p, hsa-miR-4697-5p, hsa-miR-4700-5p, hsa-miR-4701-3p,
hsa-miR-4704-3p, hsa-miR-4708-5p, hsa-miR-4709-3p, hsa-miR-4716-3p, hsa-miR-4718, hsa-miR-4722-3p, hsa-miR-4722-5p, hsa-miR-4725-3p, hsa-miR-4726-3p, hsa-miR-4726-5p, hsa-miR-4740-3p, hsa-miR-4742-3p, hsa-miR-4743-5p, hsa-miR-4747-5p, hsa-miR-4753-3p, hsa-miR-4762-5p, hsa-miR-4768-3p, hsa-miR-4770, hsa-miR-4794, hsa-miR-484, hsa-miR-490-3p, hsa-miR-498-5p, hsa-miR-4999-5p, hsa-miR-5002-5p, hsa-miR-500b-3p,
hsa-miR-500b-5p, hsa-miR-502-5p, hsa-miR-505-5p, hsa-miR-5088-3p, hsa-miR-5089-5p, hsa-miR-5100, hsa-miR-512-3p, hsa-miR-5189-3p, hsa-miR-5191, hsa-miR-5195-5p, hsa-miR-5196-5p, hsa-miR-5197-3p, hsa-miR-548an, hsa-miR-548c-3p, hsa-miR-551b-5p, hsa-miR-5571-5p, hsa-miR-6077, hsa-miR-6088, hsa-miR-613, hsa-miR-6134, hsa-miR-619-5p, hsa-miR-625-5p, hsa-miR-630, hsa-miR-637, hsa-miR-650,
hsa-miR-6500-3p, hsa-miR-6501-5p, hsa-miR-6504-5p, hsa-miR-6506-5p, hsa-miR-651-3p, hsa-miR-6511a-5p, hsa-miR-6511b-3p, hsa-miR-6514-5p, hsa-miR-659-3p, hsa-miR-660-5p, hsa-miR-664a-5p, hsa-miR-665, hsa-miR-6727-3p, hsa-miR-6736-5p, hsa-miR-6742-3p, hsa-miR-6747-3p, hsa-miR-6756-3p, hsa-miR-6764-5p, hsa-miR-6768-3p, hsa-miR-6776-5p, hsa-miR-6778-3p, hsa-miR-6779-5p, hsa-miR-6780a-5p, hsa-miR-6780b-5p, hsa-miR-6783-3p,
hsa-miR-6784-5p, hsa-miR-6794-5p, hsa-miR-6795-5p, hsa-miR-6808-5p, hsa-miR-6822-3p, hsa-miR-6829-5p, hsa-miR-6840-3p, hsa-miR-6841-3p, hsa-miR-6851-5p, hsa-miR-6852-5p, hsa-miR-6857-5p, hsa-miR-6873-5p, hsa-miR-6879-3p, hsa-miR-6885-5p, hsa-miR-6887-5p, hsa-miR-6891-5p, hsa-miR-6893-5p, hsa-miR-6895-5p, hsa-miR-7109-5p, hsa-miR-7112-5p, hsa-miR-7159-3p, hsa-miR-7161-3p, hsa-miR-744-3p, hsa-miR-760, hsa-miR-765,
hsa-miR-7851-3p, hsa-miR-8055, hsa-miR-8057, hsa-miR-8059, hsa-miR-8066, hsa-miR-8082, hsa-miR-8089, hsa-miR-885-3p, hsa-miR-9-5p, hsa-miR-92a-3p, hsa-miR-93-5p, hsa-miR-939-3p, hsa-miR-940, hsa-miR-9500, hsa-miR-99a-5p
